# obsessive-compulsive disorder

Organism: Homo sapiens
Source: Rat Genome Database disease ontology annotations
Evidence codes: EXP inferred from experiment; IAGP association of genotype and phenotype; ISO sequence orthology

An anxiety disorder that involves unwanted and repeated thoughts, feelings, ideas, sensations (obsessions), or behaviors that make them feel driven to do something (compulsions).

Genes annotated directly (13):
- BDNF (brain derived neurotrophic factor): IAGP PMID:12836135; ISO PMID:31693870 | treatment, ISO PMID:31927718
- CCKBR (cholecystokinin B receptor): EXP from CTD PMID:8878350
- COMT (catechol-O-methyltransferase): IAGP PMID:11840516
- CREB1 (cAMP responsive element binding protein 1): ISO PMID:31693870
- GDNF (glial cell derived neurotrophic factor): treatment, ISO PMID:31927718
- HOXB8 (homeobox B8): EXP from CTD PMID:11779477
- HRAS (HRas proto-oncogene, GTPase): IAGP PMID:8832771
- HTR1D (5-hydroxytryptamine receptor 1D): EXP from CTD PMID:10621951
- HTR2A (5-hydroxytryptamine receptor 2A): EXP from CTD PMID:19644229 | susceptibility, IAGP from OMIM
- HTR7 (5-hydroxytryptamine receptor 7): ISO PMID:17267119
- MECP2 (methyl-CpG binding protein 2): IAGP from ClinVar PMID:11007980
- SLC6A4 (solute carrier family 6 member 4): EXP from CTD PMID:18197083; IAGP from ClinVar; IAGP from OMIM; 3 more
- SLITRK5 (SLIT and NTRK like family member 5): EXP from CTD PMID:20418887

Identifier: DOID:10933
Synonyms: anancastic neurosis; anankastic personality; obsessive-compulsive disorders; obsessive-compulsive neuroses; obsessive-compulsive neurosis; OCD
Parent terms: is a anxiety disorder
